Organism: Homo sapiens
Source: ChEA3 tissue library, colon
Content: genes co-expressed with the factor in samples of this tissue

Co-expressed genes (300):
CSRNP1, SOCS3, TNFAIP3, PLK3, DUSP2, PPP1R15A, THBD, CH507-42P11.8, ZFP36, NFKBIA, FOSB, ASTL, ATF3, PLEKHG2, C11orf96, NFKBIZ, PER1, RGCC, PFKFB3, KLF6, KDM6B, NR4A1, EGR2, PIM3, PPP1R15B,
LMNA, CXCL8, EGR1, TIPARP, MAP3K8, NR4A2, SLC25A25, MCL1, NFIL3, PIM1, JUNB, CXCL2, DUSP1, YPEL5, APOLD1, RALGDS, IER3, NCOA7, OTUD1, RGS1, RPL31P47, JUND, TSPYL2, CD83, FOS,
ITPRIP, TSC22D2, RELT, SNAI1, ERN1, ZFP36L1, NR4A3, CCL3, KDM2A, NFATC2, SFMBT2, AHR, ZFAND5, PELI1, IFFO2, PNRC1, CXCR4, TAMALIN, NXF1, RHOB, FOSL2, CHSY1, HSPH1, G0S2, SELE,
ICAM1, MAFK, KLF2, SERPINB9, IFRD1, COL18A1, NLRP3, IQCN, SOCS1, NFKB2, CD69, LMCD1, RGS5, GADD45B, SLC2A3, JUN, PRDM1, ADRA2B, ZC3H12A, IL6, MYLIP, CCDC3, RELB, IER2, BHLHE40,
ABL2, BRD2, KLHL21, ARL4C, LDLR, DLL1, EIF4A3, WTAP, ZNF331, PMAIP1, HBEGF, ARRDC3, RP13-228J13.6, CAMK1G, HEXIM1, HIPK1, ETV3, SIK1, CASKP1, BCL2A1, DYNLT4, COL5A3, HIVEP2, NAMPT, SH2B3,
MYADM, HAPLN3, IER5, IRS2, KLF11, C17orf107, DNAJB1, HERPUD1, RP11-326C3.4, MARK2P8, CBX4, PLEK, DUSP5, RAP2B, MRNIP, OSM, DDIT3, SLC25A44, UGCG, COL15A1, RAPGEF3, PTGS2, SH3BP5, CLIC2, PLAUR,
CSF3, MIDN, ADAMTSL4, IL1R1, HTRA3, CCL3L3, RAPGEF1, ARID5A, GPR183, PNPLA8, AVPR1A, RP11-779O18.2, H1-10, CYYR1, PURB, CFAP144P2, CREM, SCN4B, ADAMTS9, HSPA1A, TULP2, CD93, PIGA, BCL2L11, TSC22D3,
LCP2, TNRC18P1, POU3F1, PHLDA1, TAS1R3, NOTCH3, ADAMTS4, ID4, CENPUP2, IRAK2, SFRP2, ZNF394, DDX3X, ATG2A, H3-3B, NFKBIE, RRAD, RRP12, ENTPD1, COL7A1, SIRT1, RUBCN, ACOD1, TAGAP, MMP19,
NCKAP5L, SPTBN5, MAP3K12, COL14A1, H2BC11, AEBP1, ZBTB21, BTG2, SPATA31G1, CIITA, PCDH17, TRIB1, MAFA, TNFSF9, MAFB, PHF1, DLEC1P1, DYRK3, RSPO3, KBTBD2, ADM, ASXL1, CLK1, CCN1, NFKB1,
EPHA2, CLDN5, IRF1, PIM2, IFITM5, JMJD1C, SDK1, GARIN4, IGHG2, TIMP1, CHMP1B, ARC, UBC, MARK2P17, RGS16, MAN2A2, KCNT1, CITED2, RLF, CYP26B1, OR7E99P, JMY, MAPKAPK2, GOLGA8A, SRGN,
MNT, GRK5, KLHL6, TCIM, CYLD, SDE2, KLF9, SRSF7, CCL4, IL1RN, TTC21A, PLXDC1, PPIF, RORA, SEMA7A, C3orf36, SHANK3, ZBTB43, IGHEP2, CHST2, ZBTB10, TNFRSF10B, SGK1, FLT1, GRAMD1A,
AC255361.1, MARK3, DUSP6, PIKFYVE, DNAJA4, DSE, RPL32P1, GADD45A, CCL4L2, FOXO1, ADAMTS1, IL18R1, KLF4, KLHL15, FAM53C, IDS, BCL6, RP11-745A24.1, GPR84, SERTAD2, CRISPLD2, RAB31, EIF5, FLT3, DISC1

Transcription factor: EGR3 (early growth response 3)
